Organism: Mus musculus
Source: Alliance of Genome Resources disease annotations
Evidence codes: IEA electronic annotation

Associated genes (1):
- Nek9 (NIMA (never in mitosis gene a)-related expressed kinase 9): implicated via orthology, IEA based on NEK9 (Hsa)

Disease: lethal congenital contracture syndrome 10
A lethal congenital contracture syndrome characterized by fetal akinesia, multiple contractures, shortening of upper and lower limbs, and narrow chest and thorax that has material basis in homozygous mutation in the NEK9 gene on chromosome 14q24.
Identifier: DOID:0061266
Synonyms: LCCS10; NEK9-RELATED LETHAL SKELETAL DYSPLASIA
Parent terms: is a lethal congenital contracture syndrome
